Organism: Homo sapiens
Source: ChEA3 tissue library, upper GI
Content: genes co-expressed with the factor in samples of this tissue

Co-expressed genes (300):
BIVM-ERCC5, IQGAP1, TRRAP, ADAR, LRPPRC, CHD8, FAT1, CNOT1, UBQLN1, LAMC1, PRPF8, EIF4G2, IPO7, PDS5A, OPA1, GANAB, SETX, SLC39A14, CANX, ARFGEF2, RANBP2, FAM199X, RP3-468K18.6, CRYZP1, ARHGEF11,
RP11-598P20.3, DDX3Y, ATP2A2, HUWE1, EEF2, RAPGEF1, UBR4, EIF4G1, CSDE1, TRIO, PRPS1P2, USP9Y, SRCAP, BZW1P2, TP53TG5, USP5, TJP1, PRKDC, DYNC1H1, PPP3R1, TAS2R19, ZC3H7B, NUP188, DLST, MTMR8,
HDLBP, GTF2IP4, HECTD1, RNF169, AC011290.5, PKDREJ, MTSS2, MTOR, GDI2, GNL3L, SPR, SENP3, AP2B1, PRRC2A, SLC38A1, RP11-343C2.11, SF3B3, DNAJC13, NUDT4B, NUDT4P2, EIF3C, STAT1, MFN2, POM121, TRIP12,
ARPP19, SPTBN1, ADAMTS15, LMNB1, MSN, UBR5, MTCL2, MED13L, CHD4, KDM5D, CSE1L, ITGA6, NUP205, CCAR2, NCKAP1, GAPDHP61, CLTC, USP32P3, CAPRIN1, DIAPH1, CCDC71, ZNF768, ANKRD52, RANGAP1, CTD-2010I16.1,
PICALM, IARS1, DCTN1, IGLV5-52, NDC1, DDX5, ATP1A1, CORO1C, UBE3C, ITPRID2, HSPA9, RP11-32B5.1, SPTAN1, PDIA3, RAD21, APP, CTNNB1, ZFYVE9, ATRN, ICE1, KIRREL1, CAND1, PTGFRN, POLR2A, MYCBP2,
FASN, GTF2I, AMBRA1, ABCC1, UHMK1, HOXC13, CD109, IRAK1, PKM, LONRF1, SLC7A8, KPNA4, MICALL1, HNRNPA1P59, PLEC, TSSK5P, MYH9, DOCK5, SNRNP200, FAM53A, LAMA5, ITGB4, EFCAB14, HNRNPH1, GCN1,
AC090945.1, KDM2A, MAPRE1, NUP98, SUPT16H, ICMT, HNRNPK, ANXA2P1, MKI67, CNOT6LP1, VPS13A, AP1G1, SEC16A, TAOK2, AHNAK, ACACA, PRDX3P1, FAF1, YBX1, TGFBR2, LRRC8C, RP11-192M23.1, PTPN11, COBLL1, TMEM123,
IARS2, LARP1, MARS2, AC000078.5, HDGF, MYOF, CDC42BPB, HSFX1, RBL2, MACF1, EPB41L1, MYO1E, ARFGEF1, TUBB8P1, BCL7B, RP11-73M18.2, ZNF572, UBR7, VAV2, MAT2A, ENTPD7, GPR75, PPAN-P2RY11, RALGAPB, NONO,
PRRC2B, RP4-730K3.3, BIRC6, IGF2R, GSR, CS, NUP210, DLG5, COL17A1, OCLM, DHX9, RP11-530N7.2, MMP14, FEN1, SLC38A2, SMG7, DARS2, ZBTB24, CAB39, YWHAG, ISY1-RAB43, EHBP1L1, RP11-110I1.5, EIF4H, HSP90B1,
ILRUN, TNPO2, RUSF1, TMX2P1, EIF3B, PTBP3, TCF20, EGFR, VWA8, RP11-835E18.4, HSP90AB1, RAI1, SMG5, TAF2, AARS1, RELL1, TMEM164, NCOA3, SRP9P1, LMNA, CDC25B, DST, AC002985.3, CTNND1, NET1,
SUPT6H, AEN, BCL2L13, TICRR, MTX1LP, CDV3, IFRD2, AL109923.1, TDRD7, VPS13D, SLC39A9, CCT3, SYNE2, XPOT, TAF4, PPP1R26, KRT9, JAG1, HIPK3, COPG1, RP11-504G3.4, GEMIN8P4, USP24, HNRNPU, RFWD3,
EN1, BAZ1B, RP1-37M3.8, YWHAEP5, FLNA, RP11-262H14.5, ATP5MF-PTCD1, ACTN4, CDH3, COL4A1, CAPN1, BNC1, MCM7, TMBIM6, ACTR2, RP11-458F8.1, OAS3, LNPEP, VAX2, BLTP1, PDCD11, GJA3, TSSK6, CUL1, NCAPD2

Transcription factor: AHCTF1 (AT-hook containing transcription factor 1)
